GO term: cellular response to cGMP
Species: Gallus gallus
Database: Gene Ontology annotations
Description: Any process that results in a change in state or activity of a cell (in terms of movement, secretion, enzyme production, gene expression, etc.) as a result of a cGMP (cyclic GMP, guanosine 3',5'-cyclophosphate) stimulus.
Identifier: GO:0071321
Synonyms: cellular response to 3',5' cGMP; cellular response to 3',5'-cGMP; cellular response to cyclic GMP; cellular response to guanosine 3',5'-cyclophosphate
Parent terms: is a response to cGMP; is a cellular response to nitrogen compound; is a cellular response to oxygen-containing compound
Aspect: biological process
Evidence codes: IEA electronic annotation

Genes annotated directly: involved in, IEA (5):
HCN2, HCN4, RAPGEF2, PDE3A, NPR2
